Jervell-Lange Nielsen syndrome
Mus musculus, Alliance of Genome Resources disease annotations

A form of long QT syndrome that is associated with congenital deafness. It is characterized by abnormal cardioelectrophysiology involving the VOLTAGE-GATED POTASSIUM CHANNEL. It results from mutation of KCNQ1 gene (Subtype 1 or JLN1) or the KCNE1 gene (Subtype 2 or JLN2).

Identifier: DOID:2842
Synonyms: cardio-auditory-syncope syndrome; Cardioauditory Syndrome of Jervell and Lange Nielsen; Deafness, Congenital, and Functional Heart Disease; Jervell and Lange Nielsen Syndrome; Jervell and Lange-Nielson syndrome; Prolonged QT Interval in EKG and Sudden Death
Parent terms: is a long QT syndrome
Evidence codes: IEA electronic annotation; TAS traceable author statement

Associated genes (2):
- Kcne1 (potassium voltage-gated channel, Isk-related subfamily, member 1): implicated, TAS (Kcne1<tm1Sfh>) PMID:11438691; TAS (Kcne1<tm1Sfh>) PMID:11223304; TAS (Kcne1<pkr>) PMID:11003695 | implicated via orthology, IEA based on KCNE1 (Hsa)
- Kcnq1 (potassium voltage-gated channel, subfamily Q, member 1): implicated, TAS (Kcnq1<tm1Kpfe>) PMID:11226272; TAS (Kcnq1<tm1Apf>) PMID:15891643; TAS (Kcnq1<tm2Kpfe>) PMID:15498462 | implicated via orthology, IEA based on KCNQ1 (Hsa), kqt-3 (Cel)
